Curated Gene Ontology annotations of one organism
Evidence codes: IC inferred by curator; ISS sequence or structural similarity; ND no data

2-oxoglutarate-dependent dioxygenase activity (molecular function, GO:0016706)
- GF20792 (Bifunctional lysine-specific demethylase and histidyl-hydroxylase NO66): enables, ISS

3',5'-cyclic-GMP phosphodiesterase activity (molecular function, GO:0047555)
- Pde6 (cGMP-specific 3',5'-cyclic phosphodiesterase): enables, ISS

3'-5' exonuclease activity (molecular function, GO:0008408)
- WRNexo (3'-5' exonuclease): enables, ISS

5'-3' DNA helicase activity (molecular function, GO:0043139)
- Dana\GF15234 (DNA 5'-3' helicase): enables, ISS

AMPylase activity (molecular function, GO:0070733)
- GF14521 (Protein adenylyltransferase Fic): enables, ISS

ATP binding (molecular function, GO:0005524)
- GF20802 (Regulator of telomere elongation helicase 1 homolog): enables, ISS

ATP hydrolysis activity (molecular function, GO:0016887)
- okr (DNA repair and recombination protein RAD54-like): enables, ISS

D-amino acid transmembrane transporter activity (molecular function, GO:0042943)
- NAAT1 (Sodium-dependent nutrient amino acid transporter 1): enables, ISS

DNA binding (molecular function, GO:0003677)
- kay (Transcription factor kayak): enables, ISS

DNA helicase activity (molecular function, GO:0003678)
- GF20802: enables, ISS

DNA-binding transcription factor activity (molecular function, GO:0003700)
- foxo (Forkhead box protein O): enables, ISS

GPI anchor binding (molecular function, GO:0034235)
- qvr (UPAR/Ly6 domain-containing protein qvr): enables, ISS

GTPase activity (molecular function, GO:0003924)
- ico (Elongation factor G, mitochondrial): enables, ISS
- Ras85D (Ras-like protein 1): enables, ISS
- mRRF2 (Ribosome-releasing factor 2, mitochondrial): enables, ISS

L-tryptophan 2,3-dioxygenase activity (molecular function, GO:0004833)
- v (Tryptophan 2,3-dioxygenase): enables, ISS

Wnt-protein binding (molecular function, GO:0017147)
- wls (Protein wntless): enables, ISS

alcohol dehydrogenase (NAD+) activity (molecular function, GO:0004022)
- Adh (Alcohol dehydrogenase): enables, ISS

alpha-amylase activity (molecular function, GO:0004556)
- Amy58 (Alpha-amylase 2): enables, ISS
- Amyrel (Alpha-amylase-related protein): enables, ISS
- Amy35 (Alpha-amylase 1): enables, ISS

amino acid:sodium symporter activity (molecular function, GO:0005283)
- NAAT1: enables, ISS

carboxylic ester hydrolase activity (molecular function, GO:0052689)
- sws (Neuropathy target esterase sws): enables, ISS

cell adhesion molecule binding (molecular function, GO:0050839)
- otk (Tyrosine-protein kinase-like otk): enables, ISS

cholesterol-protein transferase activity (molecular function, GO:0140853)
- hh (Protein hedgehog): enables, ISS

chromatin binding (molecular function, GO:0003682)
- caly (Ubiquitin carboxyl-terminal hydrolase calypso): enables, ISS

chromatin insulator sequence binding (molecular function, GO:0043035)
- e(y)2 (Enhancer of yellow 2 transcription factor): enables, ISS

cysteine-type deubiquitinase activity (molecular function, GO:0004843)
- Usp36 (Ubiquitin carboxyl-terminal hydrolase 36): enables, ISS
- caly: enables, ISS

endopeptidase activity (molecular function, GO:0004175)
- hh: enables, ISS

glutamate-gated receptor activity (molecular function, GO:0004970)
- Nmdar1 (Glutamate [NMDA] receptor subunit 1): enables, ISS

heme binding (molecular function, GO:0020037)
- v: enables, ISS

heparin binding (molecular function, GO:0008201)
- iHog (Interference hedgehog): enables, ISS

histone H3K36 demethylase activity (molecular function, GO:0051864)
- GF20792: enables, ISS

histone H3K4me/H3K4me2/H3K4me3 demethylase activity (molecular function, GO:0034647)
- GF20792: enables, ISS

histone H3R17 methyltransferase activity (molecular function, GO:0035642)
- Art4 (Histone-arginine methyltransferase CARMER): enables, ISS

histone H3R2 methyltransferase activity (molecular function, GO:0070611)
- Art4: enables, ISS

histone H3R26 methyltransferase activity (molecular function, GO:0140903)
- Art4: enables, ISS

insulin receptor binding (molecular function, GO:0005158)
- chico (Insulin receptor substrate 1): enables, ISS

insulin-like growth factor receptor binding (molecular function, GO:0005159)
- chico: enables, ISS

iron ion binding (molecular function, GO:0005506)
- GF20792: enables, ISS

iron-sulfur cluster binding (molecular function, GO:0051536)
- Nubp1 (Cytosolic Fe-S cluster assembly factor Nubp1 homolog): enables, ISS

methylthioribulose 1-phosphate dehydratase activity (molecular function, GO:0046570)
- GF22600 (Probable methylthioribulose-1-phosphate dehydratase): enables, ISS

microtubule binding (molecular function, GO:0008017)
- spas (Spastin): enables, ISS
- Jupiter (Microtubule-associated protein Jupiter): enables, ISS
- hook (Protein hook): enables, ISS

microtubule severing ATPase activity (molecular function, GO:0008568)
- spas: enables, ISS

molecular_function (molecular function, GO:0003674)
- clu (Protein clueless): enables, ND
- WDY (WD repeat-containing protein on Y chromosome): enables, ND
- cue (Protein cueball): enables, ND
- GF15501 (FHIP family protein GF15501): enables, ND
- GF20932 (NFU1 iron-sulfur cluster scaffold homolog, mitochondrial): enables, ND
- cbx (Protein crossbronx): enables, ND
- GF18399 (WD repeat-containing protein 55 homolog): enables, ND
- GF19489 (NAD(P)H-hydrate epimerase): enables, ND
- GF11609 (L-asparaginase-like protein GF11609): enables, ND
- GF13159 (Protein crossbronx-like): enables, ND

molybdenum cofactor sulfurtransferase activity (molecular function, GO:0008265)
- mal (Molybdenum cofactor sulfurase): enables, ISS

molybdopterin synthase activity (molecular function, GO:0030366)
- Mocs2B (Molybdopterin synthase catalytic subunit): contributes to, ISS

molybdopterin-synthase sulfurtransferase activity (molecular function, GO:0061604)
- Uba4 (Adenylyltransferase and sulfurtransferase MOCS3): enables, ISS

neutral L-amino acid transmembrane transporter activity (molecular function, GO:0015175)
- NAAT1: enables, ISS

phosphatidylcholine lysophospholipase A1 activity (molecular function, GO:0004622)
- sws: enables, ISS

protein homodimerization activity (molecular function, GO:0042803)
- iHog: enables, ISS

protein kinase activity (molecular function, GO:0004672)
- otk: enables, ISS

protein serine/threonine phosphatase activity (molecular function, GO:0004722)
- fig (Protein phosphatase PTC7 homolog fig): enables, ISS

protein-arginine omega-N asymmetric methyltransferase activity (molecular function, GO:0035242)
- Art4: enables, ISS

protein-arginine omega-N monomethyltransferase activity (molecular function, GO:0035241)
- Art4: enables, ISS

protein-arginine omega-N symmetric methyltransferase activity (molecular function, GO:0035243)
- Art7 (Protein arginine N-methyltransferase 7): enables, ISS

ribosome binding (molecular function, GO:0043022)
- RpS21 (Small ribosomal subunit protein eS21): enables, ISS

signaling receptor activity (molecular function, GO:0038023)
- otk: enables, ISS

single-stranded DNA binding (molecular function, GO:0003697)
- Dana\GF15234: enables, ISS

structural constituent of cytoskeleton (molecular function, GO:0005200)
- Jupiter: enables, ISS

structural constituent of vitelline membrane (molecular function, GO:0008316)
- Vm32E (Vitelline membrane protein Vm32E): enables, ISS

tRNA binding (molecular function, GO:0000049)
- GF12710 (Cytoplasmic tRNA 2-thiolation protein 1): enables, ISS

transcription cis-regulatory region binding (molecular function, GO:0000976)
- mael2 (Protein maelstrom 2): enables, ISS
- mael1 (Protein maelstrom 1): enables, ISS

transcription coregulator activity (molecular function, GO:0003712)
- lilli (AF4/FMR2 family member lilli): enables, ISS

translation elongation factor activity (molecular function, GO:0003746)
- ico: enables, ISS

translation initiation factor activity (molecular function, GO:0003743)
- eIF3d2 (Eukaryotic translation initiation factor 3 subunit D-2): enables, ISS
- eIF3d1 (Eukaryotic translation initiation factor 3 subunit D-1): enables, ISS
- eIF3a (Eukaryotic translation initiation factor 3 subunit A): enables, ISS
- eIF3b (Eukaryotic translation initiation factor 3 subunit B): enables, ISS

trehalose transmembrane transporter activity (molecular function, GO:0015574)
- Tret1 (Facilitated trehalose transporter Tret1): enables, ISS

zinc ion binding (molecular function, GO:0008270)
- GF22600: enables, ISS

Golgi membrane (cellular component, GO:0000139)
- wls: located in, ISS

NMDA selective glutamate receptor complex (cellular component, GO:0017146)
- Nmdar1: part of, ISS

Ndc80 complex (cellular component, GO:0031262)
- Spc25 (Kinetochore protein Spc25): part of, ISS

P granule (cellular component, GO:0043186)
- mael2: located in, ISS
- mael1: located in, ISS

PR-DUB complex (cellular component, GO:0035517)
- caly: part of, ISS

PeBoW complex (cellular component, GO:0070545)
- GF14067 (Ribosome biogenesis protein WDR12 homolog): part of, ISS

SAGA complex (cellular component, GO:0000124)
- Sgf11 (SAGA-associated factor 11 homolog): part of, ISS
- e(y)2: part of, ISS

SMC loading complex (cellular component, GO:0032116)
- GF17837 (MAU2 chromatid cohesion factor homolog): part of, ISS

cellular_component (cellular component, GO:0005575)
- clu: is active in, ND
- WDY: is active in, ND
- cue: is active in, ND
- GF15501: is active in, ND
- GF20932: is active in, ND
- cbx: is active in, ND
- GF18399: is active in, ND
- GF19489: is active in, ND
- GF11609: is active in, ND
- GF13159: is active in, ND

centrosome (cellular component, GO:0005813)
- spas: located in, ISS

chromatin (cellular component, GO:0000785)
- caly: located in, ISS
- GF17837: located in, ISS

cytoplasm (cellular component, GO:0005737)
- mael2: located in, ISS
- Art4: located in, ISS
- king-tubby (Protein king tubby): located in, ISS
- asun (Protein asunder): located in, ISS
- foxo: located in, ISS
- Jupiter: located in, ISS
- wuho (tRNA (guanine-N(7)-)-methyltransferase non-catalytic subunit wuho): located in, ISS
- Pde6: located in, ISS
- mael1: located in, ISS
- GF18176 (Diacylglycerol kinase eta): located in, ISS
- chico: located in, ISS
- hh: located in, ISS
- RpS21: located in, ISS

cytosol (cellular component, GO:0005829)
- Uba4: located in, ISS
- GF12710: located in, ISS
- Jupiter: located in, ISS
- GF15629 (Cytoplasmic tRNA 2-thiolation protein 2): located in, ISS
- Nubp1: located in, ISS
- Mocs2A (Molybdopterin synthase sulfur carrier subunit): located in, ISS
- Mocs2B: located in, ISS

endoplasmic reticulum membrane (cellular component, GO:0005789)
- Ddrgk1 (DDRGK domain-containing protein 1): located in, ISS
- sws: located in, ISS; is active in, ISS
- wls: located in, ISS

endosome (cellular component, GO:0005768)
- flower (Calcium channel flower): located in, ISS
- hook: located in, ISS

endosome membrane (cellular component, GO:0010008)
- wls: located in, ISS

eukaryotic translation initiation factor 3 complex (cellular component, GO:0005852)
- eIF3d2: part of, ISS
- eIF3d1: part of, ISS
- eIF3a: part of, ISS
- eIF3b: part of, ISS

extracellular region (cellular component, GO:0005576)
- Manf (Mesencephalic astrocyte-derived neurotrophic factor homolog): located in, ISS
- Vm32E: located in, ISS

female germ cell nucleus (cellular component, GO:0001674)
- wuho: located in, ISS

intracellular membrane-bounded organelle (cellular component, GO:0043231)
- chico: located in, ISS

male germ cell nucleus (cellular component, GO:0001673)
- wuho: located in, ISS

membrane (cellular component, GO:0016020)
- Ras85D: located in, ISS
- iHog: located in, ISS
- Pde6: located in, ISS
- GF14521: located in, ISS

membrane raft (cellular component, GO:0045121)
- qvr: located in, ISS

microtubule associated complex (cellular component, GO:0005875)
- Jupiter: part of, ISS

mitochondrial intermembrane space (cellular component, GO:0005758)
- HtrA2 (Serine protease HTRA2, mitochondrial): located in, ISS

mitochondrial membrane (cellular component, GO:0031966)
- HtrA2: located in, ISS

mitochondrial nucleoid (cellular component, GO:0042645)
- Dana\GF15234: located in, ISS

mitochondrial outer membrane (cellular component, GO:0005741)
- Pgam5 (Serine/threonine-protein phosphatase Pgam5, mitochondrial): located in, ISS

mitochondrion (cellular component, GO:0005739)
- GF11110 (Succinate dehydrogenase assembly factor 2-A, mitochondrial): located in, ISS
- GF11203 (Succinate dehydrogenase assembly factor 2-B, mitochondrial): located in, ISS

molybdopterin synthase complex (cellular component, GO:1990140)
- Mocs2A: part of, ISS
- Mocs2B: part of, ISS

neuromuscular junction (cellular component, GO:0031594)
- wls: located in, ISS
- Fsn (F-box/SPRY domain-containing protein 1): located in, ISS

nuclear pore (cellular component, GO:0005643)
- e(y)2: part of, ISS

nucleolus (cellular component, GO:0005730)
- GF21889 (Pescadillo homolog): located in, ISS
- Usp36: located in, ISS

nucleoplasm (cellular component, GO:0005654)
- GF21889: located in, ISS
- Eaf (Ell-associated factor Eaf): located in, ISS
- Ars2 (Serrate RNA effector molecule homolog): located in, ISS
- GF17837: located in, ISS

nucleus (cellular component, GO:0005634)
- okr: located in, ISS
- mael2: located in, ISS
- Art4: located in, ISS
- king-tubby: located in, ISS
- WRNexo: located in, ISS
- asun: located in, ISS
- foxo: located in, ISS
- Jupiter: located in, ISS
- kay: located in, ISS
- wuho: located in, ISS
- Pde6: located in, ISS
- mael1: located in, ISS
- Eaf: located in, ISS
- GF20792: located in, ISS
- ohgt (Protein cereblon): located in, ISS
- chico: located in, ISS
- lilli: located in, ISS
- GF20802: located in, ISS
- hh: located in, ISS
- caly: located in, ISS
- Spc25: located in, ISS
- GF17837: located in, ISS

oligosaccharyltransferase complex (cellular component, GO:0008250)
- GF13081 (Dolichyl-diphosphooligosaccharide--protein glycosyltransferase subunit 4): part of, ISS

perinuclear region of cytoplasm (cellular component, GO:0048471)
- mael2: located in, ISS
- mael1: located in, ISS

plasma membrane (cellular component, GO:0005886)
- NAAT1: located in, IC PMID:18718864
- qvr: located in, ISS
- Ras85D: located in, ISS
- Tret1: located in, ISS
- wls: located in, ISS
- Nmdar1: located in, ISS
- Pde6: located in, ISS
- Snmp1 (Sensory neuron membrane protein 1): located in, ISS
- otk: located in, ISS
- hh: located in, ISS

postsynaptic density (cellular component, GO:0014069)
- Nmdar1: located in, ISS

postsynaptic membrane (cellular component, GO:0045211)
- wls: located in, ISS
- Nmdar1: located in, ISS

presynaptic membrane (cellular component, GO:0042734)
- flower: located in, ISS
- wls: located in, ISS

ribosome (cellular component, GO:0005840)
- RpS21: located in, ISS

rough endoplasmic reticulum (cellular component, GO:0005791)
- RpS21: located in, ISS

synapse (cellular component, GO:0045202)
- Fsn: located in, ISS
- hook: located in, ISS

synaptic vesicle membrane (cellular component, GO:0030672)
- flower: located in, ISS
- wls: located in, ISS

tRNA-intron endonuclease complex (cellular component, GO:0000214)
- cbc (Protein CLP1 homolog): part of, ISS

D-amino acid transport (biological process, GO:0042940)
- NAAT1: involved in, ISS

DNA synthesis involved in double-strand break repair via homologous recombination (biological process, GO:0043150)
- okr: involved in, ISS

L-tryptophan catabolic process (biological process, GO:0006569)
- v: involved in, ISS

Mo-molybdopterin cofactor biosynthetic process (biological process, GO:0006777)
- Uba4: involved in, ISS
- Mocs2A: involved in, ISS
- mal: involved in, ISS
- Mocs2B: involved in, ISS

alcohol catabolic process (biological process, GO:0046164)
- Adh: involved in, ISS

anaphase-promoting complex-dependent catabolic process (biological process, GO:0031145)
- GF21161 (Ubiquitin-conjugating enzyme E2 S): involved in, ISS

biological_process (biological process, GO:0008150)
- clu: involved in, ND
- WDY: involved in, ND
- GF15501: involved in, ND
- GF20932: involved in, ND
- cbx: involved in, ND
- GF18399: involved in, ND
- GF19489: involved in, ND
- GF11609: involved in, ND
- GF13159: involved in, ND

cGMP metabolic process (biological process, GO:0046068)
- Pde6: involved in, ISS

calcium ion homeostasis (biological process, GO:0055074)
- Nmdar1: involved in, ISS

cell adhesion (biological process, GO:0007155)
- otk: involved in, ISS

chemical synaptic transmission (biological process, GO:0007268)
- Nmdar1: involved in, ISS

chromatin organization (biological process, GO:0006325)
- Sgf11: involved in, ISS

chromatin remodeling (biological process, GO:0006338)
- okr: involved in, ISS
- Art4: involved in, ISS

cytoskeleton-dependent intracellular transport (biological process, GO:0030705)
- hook: involved in, ISS

determination of adult lifespan (biological process, GO:0008340)
- hook: involved in, ISS

dorsal/ventral pattern formation (biological process, GO:0009953)
- eca (Transmembrane emp24 domain-containing protein eca): involved in, ISS
- bai (Transmembrane emp24 domain-containing protein bai): involved in, ISS

double-strand break repair via homologous recombination (biological process, GO:0000724)
- okr: involved in, ISS

embryo development ending in birth or egg hatching (biological process, GO:0009792)
- kay: involved in, ISS

endocytosis (biological process, GO:0006897)
- hook: involved in, ISS

epigenetic regulation of gene expression (biological process, GO:0040029)
- caly: involved in, ISS

exit from mitosis (biological process, GO:0010458)
- GF21161: involved in, ISS

flagellated sperm motility (biological process, GO:0030317)
- asun: involved in, ISS

germ-line stem cell population maintenance (biological process, GO:0030718)
- mael2: involved in, ISS
- mael1: involved in, ISS
- Usp36: involved in, ISS

glucose homeostasis (biological process, GO:0042593)
- foxo: involved in, ISS

heterochromatin formation (biological process, GO:0031507)
- caly: involved in, ISS

imaginal disc-derived wing margin morphogenesis (biological process, GO:0008587)
- wls: involved in, ISS

insulin receptor signaling pathway (biological process, GO:0008286)
- chico: involved in, ISS

insulin-like growth factor receptor signaling pathway (biological process, GO:0048009)
- chico: involved in, ISS

ionotropic glutamate receptor signaling pathway (biological process, GO:0035235)
- Nmdar1: involved in, ISS

iron-sulfur cluster assembly (biological process, GO:0016226)
- GF22738 (Probable cytosolic Fe-S cluster assembly factor GF22738): involved in, ISS
- Nubp1: involved in, ISS

lipid metabolic process (biological process, GO:0006629)
- sws: involved in, ISS

liquid clearance, open tracheal system (biological process, GO:0035002)
- Nach (Sodium channel protein Nach): involved in, ISS

long-term memory (biological process, GO:0007616)
- Nmdar1: involved in, ISS

mRNA export from nucleus (biological process, GO:0006406)
- e(y)2: involved in, ISS

maintenance of mitotic sister chromatid cohesion (biological process, GO:0034088)
- GF17837: involved in, ISS

maturation of LSU-rRNA from tricistronic rRNA transcript (SSU-rRNA, 5.8S rRNA, LSU-rRNA) (biological process, GO:0000463)
- GF14067: involved in, ISS
- GF21889: involved in, ISS

meiotic DNA repair synthesis (biological process, GO:0000711)
- okr: involved in, ISS

meiotic metaphase chromosome alignment (biological process, GO:0051311)
- Spc25: involved in, ISS

meiotic spindle organization (biological process, GO:0000212)
- Spc25: involved in, ISS

membrane organization (biological process, GO:0061024)
- sws: involved in, ISS

microtubule severing (biological process, GO:0051013)
- spas: involved in, ISS

mitochondrial DNA replication (biological process, GO:0006264)
- Dana\GF15234: involved in, ISS

mitochondrial electron transport, succinate to ubiquinone (biological process, GO:0006121)
- GF11110: involved in, ISS
- GF11203: involved in, ISS

mitochondrial translation (biological process, GO:0032543)
- mRRF2: involved in, ISS

mitochondrial translational elongation (biological process, GO:0070125)
- ico: involved in, ISS

mitotic metaphase chromosome alignment (biological process, GO:0007080)
- Spc25: involved in, ISS

negative regulation of DNA-templated transcription (biological process, GO:0045892)
- mael2: involved in, ISS
- mael1: involved in, ISS
- GF20792: involved in, ISS

negative regulation of cell growth (biological process, GO:0030308)
- foxo: involved in, ISS

negative regulation of cell population proliferation (biological process, GO:0008285)
- foxo: acts upstream of, ISS

negative regulation of insulin receptor signaling pathway (biological process, GO:0046627)
- foxo: involved in, ISS

negative regulation of macroautophagy (biological process, GO:0016242)
- Usp36: involved in, ISS

negative regulation of mitotic recombination (biological process, GO:0045950)
- WRNexo: involved in, ISS

negative regulation of synaptic assembly at neuromuscular junction (biological process, GO:0045886)
- dbo (Kelch-like protein diablo): involved in, ISS
- Fsn: involved in, ISS

neuromuscular synaptic transmission (biological process, GO:0007274)
- Fsn: involved in, ISS

neuron apoptotic process (biological process, GO:0051402)
- sws: involved in, ISS

neutral amino acid transport (biological process, GO:0015804)
- NAAT1: involved in, ISS

nuclear-transcribed mRNA catabolic process, nonsense-mediated decay (biological process, GO:0000184)
- GF14070 (Nonsense-mediated mRNA decay factor SMG8): involved in, ISS

olfactory learning (biological process, GO:0008355)
- Nmdar1: involved in, ISS

oogenesis (biological process, GO:0048477)
- wuho: involved in, ISS

peptidyl-arginine methylation, to asymmetrical-dimethyl arginine (biological process, GO:0019919)
- Art4: involved in, ISS

periodic partitioning by pair rule gene (biological process, GO:0007366)
- lilli: involved in, ISS

phosphatidylcholine metabolic process (biological process, GO:0046470)
- sws: involved in, ISS

photoreceptor cell differentiation (biological process, GO:0046530)
- flower: involved in, ISS

piRNA processing (biological process, GO:0034587)
- mael2: involved in, ISS
- mael1: involved in, ISS

positive regulation of DNA-templated transcription (biological process, GO:0045893)
- Sgf11: involved in, ISS
- Eaf: involved in, ISS

positive regulation of Wnt signaling pathway (biological process, GO:0030177)
- wls: involved in, ISS

positive regulation of hippo signaling (biological process, GO:0035332)
- Kibra (Protein kibra): involved in, ISS

positive regulation of microtubule polymerization (biological process, GO:0031116)
- Jupiter: involved in, ISS

positive regulation of protein secretion (biological process, GO:0050714)
- wls: involved in, ISS

positive regulation of transcription by RNA polymerase II (biological process, GO:0045944)
- e(y)2: involved in, ISS

primary miRNA processing (biological process, GO:0031053)
- Ars2: involved in, ISS

protein N-linked glycosylation (biological process, GO:0006487)
- GF13081: involved in, ISS

protein adenylylation (biological process, GO:0018117)
- GF14521: involved in, ISS

protein autoprocessing (biological process, GO:0016540)
- hh: involved in, ISS

protein deubiquitination (biological process, GO:0016579)
- Usp36: involved in, ISS

protein maturation (biological process, GO:0051604)
- Ciao1 (Probable cytosolic iron-sulfur protein assembly protein Ciao1): involved in, ISS

protein-FAD linkage (biological process, GO:0018293)
- GF11110: involved in, ISS
- GF11203: involved in, ISS

regulation of DNA-templated transcription (biological process, GO:0006355)
- Art4: involved in, ISS
- foxo: involved in, ISS
- lilli: involved in, ISS

regulation of cell population proliferation (biological process, GO:0042127)
- RpS21: involved in, ISS

regulation of circadian sleep/wake cycle, sleep (biological process, GO:0045187)
- qvr: involved in, ISS

regulation of cytoskeleton organization (biological process, GO:0051493)
- lilli: involved in, ISS

regulation of double-strand break repair via homologous recombination (biological process, GO:0010569)
- GF20802: involved in, ISS

regulation of fertilization (biological process, GO:0080154)
- asun: involved in, ISS

regulation of intracellular protein transport (biological process, GO:0033157)
- wls: involved in, ISS

regulation of lipid metabolic process (biological process, GO:0019216)
- foxo: involved in, ISS

regulation of lipid transport (biological process, GO:0032368)
- lilli: involved in, ISS

regulation of membrane potential (biological process, GO:0042391)
- Nmdar1: involved in, ISS

regulation of mitotic cell cycle (biological process, GO:0007346)
- asun: involved in, ISS

regulation of translational initiation (biological process, GO:0006446)
- eIF3d2: involved in, ISS
- eIF3d1: involved in, ISS
- eIF3a: involved in, ISS
- eIF3b: involved in, ISS

regulatory ncRNA-mediated gene silencing (biological process, GO:0031047)
- mael2: involved in, ISS
- mael1: involved in, ISS

regulatory ncRNA-mediated post-transcriptional gene silencing (biological process, GO:0035194)
- Ars2: involved in, ISS

response to gravity (biological process, GO:0009629)
- shep (Protein alan shepard): involved in, ISS

response to ionizing radiation (biological process, GO:0010212)
- okr: involved in, ISS

retinal ganglion cell axon guidance (biological process, GO:0031290)
- otk: involved in, ISS

ribosome disassembly (biological process, GO:0032790)
- mRRF2: involved in, ISS

segment polarity determination (biological process, GO:0007367)
- wls: involved in, ISS
- hh: involved in, ISS

smoothened signaling pathway (biological process, GO:0007224)
- iHog: involved in, ISS

sodium ion transport (biological process, GO:0006814)
- NAAT1: involved in, ISS

somatic stem cell population maintenance (biological process, GO:0035019)
- Usp36: involved in, ISS

sperm individualization (biological process, GO:0007291)
- soti (Male-specific protein scotti): involved in, ISS

spermatogenesis (biological process, GO:0007283)
- mael2: involved in, ISS
- wuho: involved in, ISS
- mael1: involved in, ISS

synaptic vesicle endocytosis (biological process, GO:0048488)
- flower: involved in, ISS

tRNA splicing, via endonucleolytic cleavage and ligation (biological process, GO:0006388)
- cbc: involved in, ISS

tRNA thio-modification (biological process, GO:0034227)
- GF12710: involved in, ISS
- GF15629: involved in, ISS

tRNA wobble uridine modification (biological process, GO:0002098)
- GF12710: involved in, ISS
- GF15629: involved in, ISS

trehalose transport (biological process, GO:0015771)
- Tret1: involved in, ISS

vitelline membrane formation involved in chorion-containing eggshell formation (biological process, GO:0007305)
- Vm32E: involved in, ISS

vitellogenesis (biological process, GO:0007296)
- chico: involved in, ISS

Organism: Drosophila ananassae
